# HOXA-AS4

Organism: Homo sapiens
Source: miEAA, NPInter mature

microRNAs (24):
- hsa-miR-28-3p
- hsa-miR-450a-1-3p
- hsa-miR-4763-3p
- hsa-miR-1587
- hsa-miR-4787-5p
- hsa-miR-135b-5p
- hsa-miR-205-5p
- hsa-miR-708-3p
- hsa-miR-4507
- hsa-miR-4467
- hsa-miR-19b-1-5p
- hsa-miR-3139
- hsa-miR-4505
- hsa-miR-299-3p
- hsa-miR-187-3p
- hsa-miR-378g
- hsa-miR-466
- hsa-miR-370-3p
- hsa-miR-106a-3p
- hsa-miR-3620-5p
- hsa-miR-196b-3p
- hsa-miR-3065-3p
- hsa-miR-511-5p
- hsa-miR-762
